Disease: neurodegeneration with brain iron accumulation 2B
Species: Homo sapiens
Database: GenCC gene-disease validity submissions
Identifier: MONDO:0012444

Genes (1):
- PLA2G6 (phospholipase A2 group VI): definitive (autosomal recessive, Ambry Genetics); strong (autosomal recessive, Genomics England PanelApp); strong (autosomal recessive, Labcorp Genetics (formerly Invitae)) PMID:16783378 PMID:18799783
